Organism: Mus musculus
Source: Rat Genome Database disease ontology annotations
Evidence codes: IAGP association of genotype and phenotype; ISO sequence orthology

Genes annotated directly (2):
- Tulp1 (TUB like protein 1): IAGP from MouseDO; ISO from CTD; ISO from OMIM; 1 more
- Prpf8 (pre-mRNA processing factor 8): ISO from ClinVar

Disease: retinitis pigmentosa 14
A retinitis pigmentosa that has material basis in mutation in the TULP1 gene on chromosome 6p21.
Identifier: DOID:0110381
Synonyms: retinitis pigmentosa, juvenile, TULP1-related; RP14
Parent terms: is a autosomal recessive disease; is a retinitis pigmentosa
